Organism: Rattus norvegicus
Source: miEAA, miRWalk GO mature

microRNAs (7):
- rno-miR-31a-5p
- rno-miR-30c-5p
- rno-miR-338-3p
- rno-miR-383-5p
- rno-miR-190a-5p
- rno-miR-30a-5p
- rno-miR-124-3p

microRNA set: GO0001105 rna polymerase ii transcription coactivator activity
